Organism: Homo sapiens
Source: ChEA3 tissue library, osteoblast
Content: genes co-expressed with the factor in samples of this tissue

Co-expressed genes (300):
FAM135A, PGAP1, CGGBP1, EFCAB7, GALNT1, SESTD1, USP25, DLG2, SAXO6, RCBTB2, GPBP1, PAXBP1, C2CD5, PTPRG, UBTD2, SNRNP48, TEAD1, ZNF501, WDR35, FAT4, PRKD3, FGF7, ETAA1, EYA4, NAB1,
PER3, ARHGAP28, ARL13B, SLC5A9, ZNF354C, ZNF33A, GTF2I, PPM1A, DIS3L, ZBTB26, CCNI, ZNF664, ARHGAP21, ZNF704, PIGK, IFT80, SLC30A1, ICE2, HDAC4, MYLIP, MID1, GABPA, AUTS2, ELF2, SEPSECS,
CAMK1D, WDSUB1, OLFML2A, SLC38A2, ARL14EP, REV1, SESN3, SP1, CEP68, TTBK2, ECM2, C5, NEO1, CYP2U1, SEC22C, RIMS3, COL14A1, CTXN2, ARHGEF12, FAABTP, FMR1, GAB1, ZC3H12B, PMS1, C4orf33,
ZNF204P, SLC23A2, LEPR, PHIP, HMCN1, RAB30, KIAA1217, OLFML1, PCDHGB7, ZFYVE16, INHCAP, TCEA1, ZNF300, AMACR, SCCPDH, DZIP3, CYYR1, IGFBP5, KIF28P, TSTD2, PTPN4, JMY, ZFP62, DCAF17, BCKDHB,
MATR3, RFXAP, GAS2, LANCL1, NR1D2, RNF13, TANK, ZNF181, PCDHB13, FLRT3, CROT, ZKSCAN8, RCAN2, UBXN4, YTHDC2, SERAC1, ARHGAP5, BMS1P3, MDFIC, ZNF624, FBXO3, PEX1, ZNF10, KIAA0232, ALDH3A2,
FAM13C, IL18RAP, FAM25G, CHRD, METTL14, RBMS1, VPS36, SETBP1, ANK2, NSD3, KCTD3, MYNN, AHNAK, MATCAP2, ZNF214, ZBTB44, ERAP1, DDX17, TBC1D5, ZNF420, ABCD3, AASDHPPT, ADCY2, AGL, NEK1,
GUCY1B1, SNX21, DPY19L4, NF1, TRAM1, ZBED3, SLC2A12, ZIC1, SAP30L, ZIC4, FAM8A1, NR2C2, PLSCR4, HLF, FOXC1, PLXDC2, SPAST, AHCYL2, LURAP1L, INPP4A, PLXNA4, FHDC1, ZBTB14, RP11-96C23.11, TARBP1,
DOK6, ZFP90, CMTR2, DAPK1, FGF14, ZNF334, TRMT5, JAKMIP3, MKLN1, TGM5, PDIK1L, SH3YL1, ATPSCKMT, RBL2, CREB1, ELK4, MARCHF1, ROCK2, MEGF9, MIA3, FAM13B, SLC35A1, SMAD4, ZNF621, CYBRD1,
FGFR2, LIMA1, SLC4A4, TFAMP1, PDGFRB, RALGPS1, SIX4, CARF, TIA1, KLHDC2, SMARCAD1, DCUN1D1, SPTLC3, FBXL17, ZNF502, CRTC3, ARHGAP32, OR2C3, PCDHB15, RBSN, SULF2, IGF1, ZNF615, SP4, KANSL3,
IARS1, EMC2, ZNF510, ZNF521, ZBTB37, TGFBR1, EPHX1, KCND3, ALCAM, RANBP9, INS-IGF2, AHR, ZNF655, RIMS4, PLCE1, OSGEPL1, ATF7IP, RASSF2, POLR2M, LMBRD1, GPR20, C6orf89, AGBL3, SLC12A1, MYO6,
PPP4R3B, ZFAND4, RP11-848P1.9, ADSS2, NHLRC2, SGMS1, PDE5A, FNDC1, GNPAT, TENM2, CRISPLD1, PRRX1, PRMT3, ACSL3, RNF139, SMCHD1, PDE7B, SPIN1, MYRFL, THBS2, DNAJC27, ATP5PBP5, TMOD3, ZMAT3, PEBP4,
PUM2, ERMARD, OMD, ST6GALNAC2, NIPBL, HMG20A, FCHO2, ZBTB10, ATG4C, EPM2AIP1, ANKRD10, TSSK4, ZFP37, WDR11, RCOR3, ZFP1, PIEZO2, PDS5B, PLEKHM3, KIAA1143, RALGAPB, XRN1, LATS1, CPA1, PTGER4

Transcription factor: RFX3 (regulatory factor X3)
